GO term: establishment or maintenance of epithelial cell apical/basal polarity
Species: Sus scrofa
Database: Gene Ontology annotations
Description: Any cellular process that results in the specification, formation or maintenance of the apicobasal polarity of an epithelial cell.
Identifier: GO:0045197
Parent terms: is a establishment or maintenance of apical/basal cell polarity
Child terms with annotated genes: establishment of epithelial cell apical/basal polarity (5); maintenance of epithelial cell apical/basal polarity (1)
Aspect: biological process
Evidence codes: IBA biological aspect of ancestor; IEA electronic annotation

Genes annotated directly (4):
- PRKCI (protein kinase C iota): involved in, IEA
- MARK2 (microtubule affinity regulating kinase 2): involved in, IEA
- PARD3 (par-3 family cell polarity regulator): involved in, IBA; IEA
- PARD6A (par-6 family cell polarity regulator alpha): involved in, IEA

Genes annotated directly: involved in, IBA (8):
- CRB1 (crumbs cell polarity complex component 1)
- CRB2 (crumbs cell polarity complex component 2)
- DLG1 (discs large MAGUK scaffold protein 1)
- ERBIN (erbb2 interacting protein)
- MTCL1 (microtubule crosslinking factor 1)
- PALS1 (protein associated with LIN7 1, MAGUK p55 family member)
- PARD3B (par-3 family cell polarity regulator beta)
- SCRIB (scribble planar cell polarity protein)

Further genes annotated to more specific terms (5):
- CDC42 (cell division cycle 42)
- MYO9A (myosin IXA)
- RHOA (ras homolog family member A)
- SH3BP1 (SH3 domain binding protein 1)
- SYNE4 (spectrin repeat containing nuclear envelope family member 4)
